Organism: Macaca mulatta
Source: Gene Ontology annotations
Aspect: cellular component
Evidence codes: IEA electronic annotation; ISS sequence or structural similarity

Genes annotated directly (1):
- HMGA2 (high mobility group AT-hook 2): part of, ISS

Genes annotated directly: part of, IEA (34):
- TBX5 (T-box transcription factor 5)
- HOXA11 (homeobox A11)
- POLR2H (RNA polymerase II, I and III subunit H)
- RAD51 (RAD51 recombinase)
- XRCC5 (X-ray repair cross complementing 5)
- RAD52 (RAD52 homolog, DNA repair protein)
- HHEX (hematopoietically expressed homeobox)
- NFYA (nuclear transcription factor Y subunit alpha)
- JUP (junction plakoglobin)
- ATF6B (activating transcription factor 6 beta)
- HESX1 (HESX homeobox 1)
- ZBTB17 (zinc finger and BTB domain containing 17)
- DDIT3 (DNA damage inducible transcript 3)
- SMAD3 (SMAD family member 3)
- GTF2B (general transcription factor IIB)
- CHD4 (chromodomain helicase DNA binding protein 4)
- SUZ12 (SUZ12 polycomb repressive complex 2 subunit)
- NFYC (nuclear transcription factor Y subunit gamma)
- GATA1 (GATA binding protein 1)
- NFE2L2 (NFE2 like bZIP transcription factor 2)
- ST18 (ST18 C2H2C-type zinc finger transcription factor)
- FOS (Fos proto-oncogene, AP-1 transcription factor subunit)
- NFE2 (nuclear factor, erythroid 2)
- PRKDC (protein kinase, DNA-activated, catalytic subunit)
- PARP1 (poly(ADP-ribose) polymerase 1)
- NFYB (nuclear transcription factor Y subunit beta)
- TCF7L2 (transcription factor 7 like 2)
- NPM1 (nucleophosmin 1)
- XRCC6 (X-ray repair cross complementing 6)
- LEF1 (lymphoid enhancer binding factor 1)
- CTNNB1 (catenin beta 1)
- TOP1 (DNA topoisomerase I)
- NKX2-5 (NK2 homeobox 5)
- MAX (MYC associated factor X)

Further genes annotated to more specific terms (150):
- GINS2 (GINS complex subunit 2)
- H1-8 (H1.8 linker histone)
- EPC1 (enhancer of polycomb homolog 1)
- RPRD2 (regulation of nuclear pre-mRNA domain containing 2)
- TERF1 (telomeric repeat binding factor 1)
- MRGBP (MRG domain binding protein)
- RUVBL2 (RuvB like AAA ATPase 2)
- H1-5 (H1.5 linker histone, cluster member)
- LOC693887 (histone H3.3A)
- KAT6A (lysine acetyltransferase 6A)
- RAG2 (recombination activating 2)
- GTF2H3 (general transcription factor IIH subunit 3)
- H2AZ2 (H2A.Z variant histone 2)
- MACROH2A2 (macroH2A.2 histone)
- PRIM1 (DNA primase subunit 1)
- RECQL5 (RecQ like helicase 5)
- LOC115945175 (histone H4)
- H2AC25 (H2A clustered histone 25)
- H2AJ (H2A.J histone)
- CDK3 (cyclin dependent kinase 3)
- ING3 (inhibitor of growth family member 3)
- GINS1 (GINS complex subunit 1)
- SMARCAL1 (SWI/SNF related, matrix associated, actin dependent regulator of chromatin, subfamily a like 1)
- H1-0 (H1.0 linker histone)
- RAG1 (recombination activating 1)
- POT1 (protection of telomeres 1)
- H2BC12 (H2B clustered histone 12)
- POLA1 (DNA polymerase alpha 1, catalytic subunit)
- GINS3 (GINS complex subunit 3)
- RPRD1B (regulation of nuclear pre-mRNA domain containing 1B)
- MCM6 (minichromosome maintenance complex component 6)
- H2AC13 (H2A clustered histone 13)
- MBTD1 (mbt domain containing 1)
- H2AC20 (H2A clustered histone 20)
- BCAS2 (BCAS2 pre-mRNA processing factor)
- H2AC16 (H2A clustered histone 16)
- TWNK (twinkle mtDNA helicase)
- H1-2 (H1.2 linker histone, cluster member)
- H1-6 (H1.6 linker histone, cluster member)
- A0A5F7ZUD2
- H2BW1 (H2B.W histone 1)
- H2BC10 (H2B clustered histone 10)
- WDR18 (WD repeat domain 18)
- H2BK1 (H2B.K variant histone 1)
- TERF2 (telomeric repeat binding factor 2)
- POLA2 (DNA polymerase alpha 2, accessory subunit)
- SLF1 (SMC5-SMC6 complex localization factor 1)
- TNP1 (transition protein 1)
- CDC45 (cell division cycle 45)
- LOC714001 (histone H2B type 1-K)
- HIST2H3A (histone H3.2)
- SHPRH (SNF2 histone linker PHD RING helicase)
- GINS4 (GINS complex subunit 4)
- SLC5A8 (solute carrier family 5 member 8)
- EP400 (E1A binding protein p400)
- H2AC6 (H2A clustered histone 6)
- KDM1B (lysine demethylase 1B)
- BRF2 (BRF2 RNA polymerase III transcription initiation factor subunit)
- H2AB3 (H2A.B variant histone 3)
- CENPA (centromere protein A)
- PRM1 (protamine 1)
- H2BC26 (H2B clustered histone 26)
- TONSL (tonsoku like, DNA repair protein)
- MCM5 (minichromosome maintenance complex component 5)
- RUVBL1 (RuvB like AAA ATPase 1)
- DONSON (DNA replication fork stabilization factor DONSON)
- MORF4L1 (mortality factor 4 like 1)
- H2BC5 (H2B clustered histone 5)
- MCM2 (minichromosome maintenance complex component 2)
- GLYR1 (glyoxylate reductase 1 homolog)
- H2BC11 (H2B clustered histone 11)
- MCM3 (minichromosome maintenance complex component 3)
- H1-4 (H1.4 linker histone, cluster member)
- DMAP1 (DNA methyltransferase 1 associated protein 1)
- MCM4 (minichromosome maintenance complex component 4)
- MCM7 (minichromosome maintenance complex component 7)
- ERCC3 (ERCC excision repair 3, TFIIH core complex helicase subunit)
- RPA3 (replication protein A3)
- H3Y1 (H3.Y histone 1)
- XPA (XPA, DNA damage recognition and repair factor)
- SPHK2 (sphingosine kinase 2)
- H2AC21 (H2A clustered histone 21)
- F7C6W4
- F6PS34
- YEATS4 (YEATS domain containing 4)
- EPC2 (enhancer of polycomb homolog 2)
- LOC693939 (histone H3.3A-like)
- PLRG1 (pleiotropic regulator 1)
- RPA1 (replication protein A1)
- H1-3 (H1.3 linker histone, cluster member)
- F7B436
- A0A5F7ZRK6
- MACROH2A1 (macroH2A.1 histone)
- H2AC7 (H2A clustered histone 7)
- ACTL6A (actin like 6A)
- H2AZ1 (H2A.Z variant histone 1)
- LOC115945174 (histone H3.1)
- F7DM39
- MEAF6 (MYST/Esa1 associated factor 6)
- LOC719262
- TAF10 (TATA-box binding protein associated factor 10)
- TEN1 (TEN1 subunit of CST complex)
- POLD3 (DNA polymerase delta 3, accessory subunit)
- TERF2IP (TERF2 interacting protein)
- VPS72 (vacuolar protein sorting 72 homolog)
- HP1BP3 (heterochromatin protein 1 binding protein 3)
- STN1 (STN1 subunit of CST complex)
- CDC5L (cell division cycle 5 like)
- GTF2A1 (general transcription factor IIA subunit 1)
- TNP2 (transition protein 2)
- POLD2 (DNA polymerase delta 2, accessory subunit)
- LOC701962 (histone H2A.Z-like)
- H2BC17 (H2B clustered histone 17)
- HELB (DNA helicase B)
- ACD (ACD shelterin complex subunit and telomerase recruitment factor)
- H2BC9 (H2B clustered histone 9)
- LOC710748 (histone H3.3C)
- KAT5 (lysine acetyltransferase 5)
- TERB1 (telomere repeat binding bouquet formation protein 1)
- IRF4 (interferon regulatory factor 4)
- H2AC1 (H2A clustered histone 1)
- ORC3 (origin recognition complex subunit 3)
- ACTB (actin beta)
- H3-4 (H3.4 histone, cluster member)
- POLD4 (DNA polymerase delta 4, accessory subunit)
- PRPF19 (pre-mRNA processing factor 19)
- MPHOSPH8 (M-phase phosphoprotein 8)
- H1-1 (H1.1 linker histone, cluster member)
- H2BC15 (H2B clustered histone 15)
- H2AC14 (H2A clustered histone 14)
- H2AC12 (H2A clustered histone 12)
- H2AC8 (H2A clustered histone 8)
- H2AX (H2A.X variant histone)
- RPA2 (replication protein A2)
- LOC115945177 (histone H3.2)
- TINF2 (TERF1 interacting nuclear factor 2)
- H2BC1 (H2B clustered histone 1)
- MORF4L2 (mortality factor 4 like 2)
- H2BW1C (H2B.W histone 1C)
- RPAP2 (RNA polymerase II associated protein 2)
- PRIM2 (DNA primase subunit 2)
- H1-10 (H1.10 linker histone)
- RPRD1A (regulation of nuclear pre-mRNA domain containing 1A)
- H2BC14 (H2B clustered histone 14)
- BRF1 (BRF1 RNA polymerase III transcription initiation factor subunit)
- H3-3B (H3.3 histone B)
- H2BC18 (H2B clustered histone 18)
- KAT6B (lysine acetyltransferase 6B)
- CTC1 (CST telomere replication complex component 1)
- BRD8 (bromodomain containing 8)

GO term: protein-DNA complex
A macromolecular complex containing both protein and DNA molecules.
Identifier: GO:0032993
Synonyms: DNA-protein complex
Parent terms: is a protein-containing complex
Child terms with annotated genes: telomere cap complex (11); nucleosome (89); replisome (23); DNA replication preinitiation complex (13); pre-replicative complex (2); DNA recombinase complex (2); transcription preinitiation complex (12)
